Organism: Homo sapiens
Source: Probes & Drugs

Targets (17):
- ADRA2B (adrenoceptor alpha 2B): biochemical pActivity 5.12
- ADRA2C (adrenoceptor alpha 2C): biochemical pActivity 4.8
- AMPC: biochemical pActivity 4.35
- CHRM1 (cholinergic receptor muscarinic 1): biochemical pActivity 5.39
- CHRM2 (cholinergic receptor muscarinic 2): cellular pActivity 4.77
- CHRM3 (cholinergic receptor muscarinic 3): biochemical pActivity 5.1
- FBXO3 (F-box protein 3): biochemical pActivity 5.0
- HRH1 (histamine receptor H1): biochemical pActivity 6.19
- HTR2A (5-hydroxytryptamine receptor 2A): cellular pActivity 5.23
- HTR2B (5-hydroxytryptamine receptor 2B): cellular pActivity 5.58
- HTR2C (5-hydroxytryptamine receptor 2C): biochemical pActivity 5.42
- KCNH2 (potassium voltage-gated channel subfamily H member 2): biochemical pActivity 5.75
- OPRK1 (opioid receptor kappa 1): biochemical pActivity 5.43
- OPRM1 (opioid receptor mu 1): biochemical pActivity 5.43
- SLC6A2 (solute carrier family 6 member 2): biochemical pActivity 6.7
- SLC6A3 (solute carrier family 6 member 3): biochemical pActivity 5.75
- SLC6A4 (solute carrier family 6 member 4): biochemical pActivity 7.02

Compound: NEFOPAM
